hydrogen sulfide biosynthetic process
Rattus norvegicus, Gene Ontology annotations

The chemical reactions and pathways resulting in the formation of hydrogen sulfide, H2S.

Identifier: GO:0070814
Synonyms: hydrogen sulfide anabolism; hydrogen sulfide biosynthesis; hydrogen sulfide formation; hydrogen sulfide synthesis; hydrogen sulphide biosynthesis; hydrogen sulphide biosynthetic process
Parent terms: is a sulfur compound biosynthetic process; is a hydrogen sulfide metabolic process
Aspect: biological process
Evidence codes: IDA direct assay; IEA electronic annotation; ISO sequence orthology; ISS sequence or structural similarity

Genes annotated directly (3):
- Cth (cystathionine gamma-lyase): involved in, ISS; ISO
- Cbs (cystathionine beta synthase): involved in, IDA PMID:20149843; IEA; ISO
- Mpst (mercaptopyruvate sulfurtransferase): involved in, ISS; IEA; ISO
